autosomal recessive spastic paraplegia type 78
Homo sapiens, GenCC gene-disease validity submissions

Identifier: MONDO:0014975

Genes (1):
- ATP13A2 (ATPase cation transporting 13A2): moderate (autosomal recessive, Genomics England PanelApp); strong (autosomal recessive, Genomics England PanelApp); strong (autosomal recessive, Labcorp Genetics (formerly Invitae)) PMID:27165006 PMID:27217339; supportive (autosomal recessive, Orphanet) PMID:27217339 PMID:28137957
